Organism: Homo sapiens
Source: miEAA, miRTarBase mature

microRNAs (6):
- hsa-miR-130b-5p
- hsa-miR-218-5p
- hsa-miR-222-3p
- hsa-miR-320a-3p
- hsa-miR-484
- hsa-miR-877-3p

microRNA set: RNF10
